Organism: Rattus norvegicus
Source: Rat Genome Database disease ontology annotations
Evidence codes: ISO sequence orthology

Genes annotated directly (16):
- Apoh (apolipoprotein H): ISO PMID:16080911
- Ccl2 (C-C motif chemokine ligand 2): ISO PMID:22066978 | severity, ISO PMID:19118698
- Clu (clusterin): ISO PMID:23568601
- Epo (erythropoietin): severity, ISO PMID:20664492
- Fgf2 (fibroblast growth factor 2): ISO PMID:17505145
- Flt1 (Fms related receptor tyrosine kinase 1): ISO PMID:24894397
- Hgsnat (heparan-alpha-glucosaminide N-acetyltransferase): ISO from ClinVar PMID:25741868
- Hif1a (hypoxia inducible factor 1 subunit alpha): ISO PMID:35799735
- Il6 (interleukin 6): ISO PMID:22066978; ISO PMID:35799735
- Kdr (kinase insert domain receptor): ISO PMID:23411880
- Mir210 (microRNA 210): ISO PMID:35799735
- Ndp (norrin cystine knot growth factor NDP): ISO from CTD PMID:29654250
- Nos3 (nitric oxide synthase 3): susceptibility, ISO PMID:15333482
- Serpinf1 (serpin family F member 1): ISO PMID:20714746 | treatment, ISO PMID:21139695
- Vegfa (vascular endothelial growth factor A): ISO PMID:17505145; ISO from CTD PMID:20577866; ISO PMID:23411880; 1 more
- Vps13b (vacuolar protein sorting 13 homolog B): ISO from ClinVar PMID:15141358

Disease: macular retinal edema
Fluid accumulation in the outer layer of the MACULA LUTEA that results from intraocular or systemic insults. It may develop in a diffuse pattern where the macula appears thickened or it may acquire the characteristic petaloid appearance referred to as cystoid macular edema. Although macular edema may be associated with various underlying conditions, it is most commonly seen following intraocular surgery, venous occlusive disease, DIABETIC RETINOPATHY, and posterior segment inflammatory disease. (From Survey of Ophthalmology 2004; 49(5) 470-90)
Identifier: DOID:4449
Synonyms: Central Retinal Edema, Cystoid; Irvine Gass Syndrome; macular edema; macular oedema; macular retinal oedema
Parent terms: is a macular degeneration; is a retinal edema
